# Uvula (IX), granular layer

Organism: Mus musculus (genes given as human orthologs)
Source: Harmonizome dataset Allen Brain Atlas Adult Mouse Brain Tissue Gene Expression Profiles
Set type: tissue
Association: gene-tissue associations by differential expression of gene across tissues
Measurement: gene expression by in situ hybridization

High expression (1164):
VPS33B, RUNX3, SDR42E1, ZBTB42, EQTN, IRX4, CCNK, PGPEP1L, C1orf146, VN1R4, PIGG, SPAG5, MRPL9, HSD11B1, SLC35D1, CELF4, LRRN4, C12orf56, DACT1, FMO4, LOC100505767, SLC22A4, TBC1D4, SAT1, VIM,
CLTRN, DIPK1C, DUSP10, ZNF593, IQCF5, HCN4, STK36, KMT2A, ABCA12, HSPA14, XPO5, TEX11, MPEG1, PPP1R18, UBE2L3, SLC50A1, GRM4, B3GALNT2, INPP4A, MYBPC1, SPSB1, NT5M, DLL4, GPR37L1, FOXP4,
PRPF38B, ZNF182, CLCA4, MTO1, GDF10, DAO, SFXN5, NMRAL1, PHC2, FAM107B, C20orf141, SLC1A6, FRMPD4, FAM117A, TIMP4, PAQR6, HBEGF, LHX1, SELENON, SLC25A40, TMEM225, MIA3, CDH5, KRT76, MSS51,
PPP1R17, ARHGEF37, MRTFB, TNIP3, RNF19B, TMEM256, GRID2, ETNPPL, SLC38A5, RDH11, TLR7, CRHR1, SESTD1, TRPC3, SGMS1, SLMAP, GPR180, OR10C1, STRN3, PCP2, ST8SIA5, DIPK2A, AP2A1, DDIT3, EN2,
IPO5, KIT, FOXJ2, CORO2B, PLEKHG2, FRY, PIGS, RNFT1, CERK, DCDC1, BAG4, HES3, FOXK2, TMEM201, SLC20A2, THSD7A, ZNF445, PLCB3, OR1L8, CARD6, ETFA, TRMT13, DRG2, PDCL, RELN,
SLC4A4, KRT84, HTR1B, FAM107A, PDE5A, AQP4, LY6G5B, LRIG1, LOC100507656, FNIP2, INIP, KCNIP4, INTS11, CASQ2, B9D1, GRIK2, NFKB1, RPGR, ABLIM1, ZNF865, H4C16, JUP, NTM, TSPAN11, SLC67A2,
HOATZ, NREP, PTCHD4, SYNDIG1, DIPK1B, ZBTB24, CCL25, CBLL1, PCDHGA1, MRPS25, CDH18, CATSPER1, CXCL14, TUBGCP4, KCNN3, SLC6A1, TESK1, MTCL1, EXOC6B, MFSD11, PIGK, PDE9A, RMDN3, ARRB1, FGD3,
LRRFIP1, RASA4, TBX3, SLC35F2, AIFM3, HOMER3, PLK5, PTPN9, TFCP2L1, PTPN13, CEP126, ZIC3, NCBP3, ARHGAP5, KCTD12, NRG2, UNC5C, TNS3, SRRM4, ARHGAP26, GSKIP, KRT27, OR1S1, PAX6, CBLN1,
ELF3, ATP2A3, INTU, LGI4, ARAP1, MTSS1, HIPK2, DUS3L, PREX2, KRABD3, LCORL, FAAP100, DCK, GRIA4, KCTD2, LOC100506944, DFFB, PTPRZ1, SMC3, CEP120, GLDC, SEL1L, CRKL, MYH13, NTN3,
SVIL, LCAT, HYLS1, BCAR1, CLDN4, A2M, INPP5E, SLC1A3, BTG1, KATNB1, PHACTR3, CEP76, SELENOS, HPCAL1, PCSK4, ABCG1, RNF112, VASN, ASB2, PTPRR, ZIC1, PRKG1, SLC25A18, SMARCC2, PSMB2,
PHACTR4, PPFIA1, CASR, KCNA6, SYTL3, MYF5, SYNE2, RADIL, COL4A5, TMEM243, ID4, FAM78B, TM2D2, AFF1, CDC42EP4, KNDC1, GNAQ, CALHM2, EXTL2, PHGDH, TOB1, PLA2G7, METRN, SFXN4, ASTN2,
GJB6, PSD2, HERC3, PCDHGA10, SERINC2, PLXDC2, DGKZ, PACSIN3, RPRD1B, RUSC1, FBXL3, AQP5, POLR3K, SCFD1, TXLNG, AUTS2, CALU, CDH15, HOPX, TM6SF1, CCDC28B, PLEKHD1, GNG13, EHD2, ARL4C,
ZNF560, ZNF846, RGS5, SLC7A10, PLXDC1, HTR5A, TSPAN14, PFAS, INPP5A, RBL2, ARHGAP20, ANO6, STK17B, OAS3, WIZ, TEX261, GNAO1, B3GNT5, P2RX4, ASPH, CHERP, HSPBAP1, PHACTR2, ZNF799, PTAR1,
CCL11, DACH1, TSPAN31, COMMD2, CDH22, ELL2, POLR1B, KLF2, HDAC8, REC114, EDNRB, GJA1, ATP1A2, SEC61A1, ORAI3, CNDP2, UAP1L1, CADM3, STAC, PPTC7, COA4, DNER, TMEM44, DCUN1D5, TTLL5,
LFNG, STRIP2, CNR1, KHNYN, PAXBP1, PORCN, SPARC, ZNF142, PLEKHO1, PLIN2, SHISA6, ITGA3, KLK12, TSPAN9, RORA, BRD10, ITPRIPL2, PLPP6, ARHGAP31, CYTH3, KCNK13, RGS8, APH1B, SNRNP200, ADAD2,
BCAN, PDE1C, UBASH3B, PPM1B, CACNA1G, PEX13, OPA3, MDGA2, TFAP2B, EFHB, TMEM89, SLC24A4, PMM2, KHSRP, OPRD1, PPP1R16B, IBTK, GLI1, THEMIS, TMEM69, MED30, CFD, PRSS57, TVP23A, ACOT2,
TAS2R46, NEUROD1, DYDC1, GOLIM4, DAP, CLDN5, NPFF, LUZP2, PHF3, PCDHGC3, JRKL, CYTIP, KITLG, PCGF2, HCN1, INTS6, EOGT, CSDC2, DOCK9, CDK5RAP2, PASK, CHN2, KPNA2, REG3G, STEAP2,
POGK, DNM3, TPP2, WHRN, ZNF385A, ACBD4, ACAT1, PLTP, SEMA3A, PTPRB, PCDHGA5, LAMA1, RCOR2, PAX2, ETV1, MYO10, GSAP, RYR1, LHX5, PSEN2, IFT57, TENT4B, FILIP1L, FNBP1, CTBP2,
ECM2, PVALB, PPARD, USP28, RRP15, MRGPRX1, MRPL49, ZNF687, DIRAS2, CDH1, AHCTF1, GPATCH8, GID4, SELENOI, ATXN3, C9orf50, CLDND1, RAB5B, DCN, ITGA6, TLX3, LAPTM4B, RXYLT1, MEGF11, GTF2H2,
MPP3, NID1, TJP2, COL18A1, NWD1, GPR63, NAT8, ALS2, FGF7, ZDHHC14, CDK17, YIF1B, TMEM145, PROM1, PCDHGC4, RFX4, JAM2, RLIG1, CA7, FNDC5, SYNE1, SNRK, ZBTB7B, OR4K1, UBN2,
POM121L2, PKP3, EML5, IER3, NUP35, SLC9A3, CABP4, SEMA6D, VWA2, KRT31, TRAPPC11, DNAH6, F2RL2, ARHGEF26, GORASP2, MTSS2, SLC35C1, SMOX, ATN1, ZNF346, DGKD, DCAF4, SRD5A2, TAF2, RIMS3,
THEM4, TMEM47, CBLN3, IMPA1, MTCH2, BHMT2, THRSP, DAB2, IL16, ITGB1BP1, ACYP1, MAPKBP1, SLC41A3, MYORG, MMP24, NALF1, DUSP5, ODF2, SPTB, OPTN, MIDN, GALNT13, TMEM52, PLXNB2, SCNN1B,
PUM2, PRDM16, RNF135, ZBTB46, C1orf198, SPECC1, DYNLT3, ZEB1, MESP2, UBA7, CAPN15, VLDLR, PAPPA2, LHPP, GRIN2C, ITCH, WSCD2, SLC9B1, ZNF717, KCNJ10, CLSTN2, HUNK, PCDHGA9, ZFP36L1, OTX2,
LINGO3, FRRS1L, NT5C1A, CXCR1, CLIC1, USP33, KCNC1, GAL3ST3, RNF169, CST5, PLPBP, LRRC20, CLCN7, TNC, GM2A, PCDHAC2, LGALS9B, BCLAF3, NR1I2, APPL2, EPAS1, DMXL1, CEP85, CD84, EXOSC1,
GIT2, PITPNM3, CPEB1, HTRA1, ITPKB, WFDC5, SNED1, NAV2, HCN3, NMUR2, ARGLU1, KCTD18, SCN7A, GML, PCSK6, GAREM2, WDR20, PIGT, CDKN1B, SLC12A6, MSI1, PGF, FRMD5, THRAP3, PIM1,
MRPS15, SAXO5, GPRC5C, TST, CDCP1, TMEM109, MAST1, MAPKAPK2, TRMT9B, UCN, EOMES, TMEM33, LMX1A, ST3GAL2, MRGPRG, H1-0, CHD7, HIF3A, CEP192, KCNT1, DGKE, ABCD3, EMC7, EEF1AKMT1, PCBP4,
SMG1, RAB5C, DEGS1, PHF2, THOC2, AKR1B1, COXFA4L2, CDKN1A, AK1, ZNF3, UBALD1, PCDHGA8, PROK2, PSMB9, COL8A1, INSYN1, RUSF1, MGAT5, RIMKLB, MYPOP, SCN2B, PDHX, METTL3, BRPF1, CDC42BPA,
CLEC16A, SPIRE1, RGL3, WIF1, PCDHGA3, UNCX, APOOL, PYCR1, RABEP1, PDP2, FSAF1, PLEKHH2, SON, OGG1, TRIM10, FGFR4, HDDC3, OLR1, PCDHGA7, HK2, CCL3L3, CEP72, SNAPC3, MLPH, ZNF780B,
HEPACAM, CLDN9, SYT1, BMAL1, SMARCD2, BATF2, NWD2, GRIN1, RNH1, AGTRAP, GRM1, CCL13, TSPAN8, SCYL2, ATXN7L1, FGFR2, IDE, MICOS10, AP1AR, COL5A1, FAP, ZNF385B, CCDC90B, PIKFYVE, TMOD3,
MS4A1, FBXL19, CHGB, HOXC5, PCDHGA6, ZRANB1, STAP2, TAAR5, SDHD, TLNRD1, SLC2A1, DPF3, CRIP3, EXPH5, NTN1, SLC7A8, PLP2, CBLIF, LMNB2, AGFG2, HMMR, CYP26B1, SRD5A3, DAGLA, LRRC63,
TOB2, PC, MIER3, CLMN, ATG3, SPRY3, ARAP2, MAX, NAT8B, PALM, PATJ, AIG1, CTDSP1, PRKDC, MEGF10, YBX2, NOBOX, PPP1R10, CD248, ZNF516, DIDO1, G6PD, UBTF, INCENP, MCC,
PHF8, HNRNPL, KRT16, PFKFB3, CCDC88A, MRGPRX4, PCDHGA4, LURAP1, LIG3, PSPC1, B4GALT5, EEPD1, HEPACAM2, CCT8L2, FCGBP, NFE2, DCAF6, LXN, MYEF2, BCAR3, CFAP57, TMEM61, RO60, THAP12, HIPK3,
CASP8AP2, BCAS1, RNF215, DPP10, MMP25, PITPNM1, CACNA2D2, MTUS1, CNPPD1, CFL1, TMF1, GNS, DBI, EBI3, AKT2, GRB7, TMX3, ORAI2, UGCG, SMPDL3A, ARFGAP1, ZIC2, KNL1, SKI, ALDOC,
NTN4, SEPTIN2, AATF, NUP153, IKZF2, TULP3, LRCH1, TBX20, SEPTIN1, PIEZO1, PJVK, GBP2, CNPY1, HERPUD2, CKM, TSPAN15, ERVFRD-1, SLC39A12, TCF20, CBY2, CAPRIN2, SELENOV, TINF2, MGAT4B, ATP13A3,
MSL2, ADTRP, WNT3, FBXO33, LOC101929469, IGFBP3, GLI2, PHC3, SRFBP1, ATP1A4, SERPINH1, PCOLCE, SIX2, ANKS6, KYAT1, ITGA11, PRSS38, PROP1, CHM, TRIM29, SCG3, MYBPC3, ZNF583, NCAPD3, IMPDH1,
C5orf15, LGR4, ZIC5, NAAA, PTPN2, LRRC19, RBPJL, TMEM94, PI16, TMEM202, CKMT2, MARS1, MLLT6, HECTD4, CLCN1, PPY, RSPO4, ZCCHC24, TAS2R4, PMEPA1, INHBB, CREG1, OGFRL1, PPM1D, VPS26B,
IGFBP5, SLC71A1, PTGER1, CFAP126, R3HDML, PEPD, AMIGO1, CNTN6, PLEKHN1, LDHD, SEL1L3, ODR4, GGACT, RBMS1, PATL1, ME1, TCF12, NKIRAS2, GLCCI1, IGFBP7, ATAD5, KDM6A, SYVN1, SLC9A5, TMEM238,
ZNF567, BOC, RAD17, CNKSR3, ATP13A4, TREML1, PPT2, DTX1, CDIN1, NECTIN1, RPH3A, UBXN7, FMOD, SALL3, SRP68, TEKT4, C1orf21, TPRKB, HHEX, PTPN4, USP6NL, FREM1, NOP10, INPP4B, NUPR2,
MLC1, CHRNB1, SRL, ALPK2, RASL11B, APOA5, ERRFI1, LVRN, AMELY, CA8, DEF8, CCNI, LYZ, RICTOR, KRTCAP2, COX17, GRID2IP, SPATA31G1, PTPRM, FSHR, LAMTOR3, TATDN1, DNMT1, MOS, SERPINF1,
ICMT, SELENBP1, TM2D3, CACNG7, PHYH, RPS6KA5, ACSBG1, BLTP1, SNX17, PPP6R2, ZNF219, MXRA8, PPP4R4, PLEKHG6, DMRTC2, SMARCAL1, RPS6KA1, EBF1, TMEM41A, C18orf32, PRKCD, SUN1, KBTBD12, LRP8, NPR2,
FLT1, LEP, PRDM14, ADAMTSL1, DGUOK, PHKG1, DHX29, PHF5A, SSC4D, RGMA, STIL, INS, ZDHHC18, SH2D1B, TIGD5, FDXACB1, ECE1, IK, SYBU, BICDL1, RMC1, PBX1, FAM167A, ZBTB5, WT1,
RPTOR, CELSR1, VRTN, PLA2G2F, ZMAT3, RNF41, EPHB4, CD9, CKAP4, SAXO2, DOCK11, PARP10, POP4, IGLON5, UGGT1, PSPN, DVL3, PWWP2A, EGFL8, NEUROD2, SSB, SPNS2, VTN, FASTKD3, PPARGC1B,
TAP2, SGCG, SCRN1, AMER3, PKD2L2, VAMP3, ST8SIA2, CPN2, SCARB1, NKAIN4, TRPM8, PCYOX1L, LRRC73, TPST2, SH2D4B, FRMD4A, ADAMTS16, NGRN, GALM, C19orf18, MEGF9, KIF22, SPON1, ATF5, BRF1,
SFR1, CNN3, VPS13B, SETD7, NINL, ZNRF4, ALKBH5, ADGRE5, TMEM184B, RAB43, GNGT1, TCFL5, PIWIL4, NAV1, GFM2, KAT8, NUP188, PSORS1C2, C16orf95, SCUBE2, CD180, ARHGAP23, FADS6, C4orf51, SLC41A1,
EIF5, ITPR2, KCNJ8, ANKUB1, CDR2, CALB1, FLT3, NHSL1, ZBTB44, C1GALT1C1, ELMO1, RAPGEFL1, SLC7A11, VWCE, TMEM135, RNF182, OR10Q1, SEPTIN4, NINJ2, KBTBD2, IGHMBP2, TMEM230, FGF13, COL8A2, BARX2,
COL1A2, JMJD1C, SLC32A1, UQCR10, MMUT, GPBAR1, FGF8, WNT7B, SEMA4G, ARHGAP33, SCMH1, RHOD, MAVS, ATP2B3, RIMS1, ATF7IP, CEP295NL, CA5A, CDON, TYW1, PAK2, FURIN, SEC16B, ZNF521, SYT14,
MYH14, ZSWIM9, ERC1, FOSL1, NYAP2, ANKDD1B, NUP98, NEK1, MS4A3, TMT1A, PARP6, STC1, SAMD8, GATA2

Low expression (441):
FBXO45, PAFAH1B2, MYPN, ASPDH, MAGEB16, ARL5A, NUCB2, ARR3, REXO2, RPS15, PITHD1, CETN2, UBE2H, NARS2, FERMT1, HMGCR, EIF3M, MICAL2, TUBA1B, MTERF1, CHD1L, XXYLT1, EXOSC2, PUS10, TBC1D10B,
RBM6, DDI2, PHKA2, ACTL6B, CAAP1, GNB1, PKN1, NSUN2, FBXO32, MTMR6, SPACA4, RHBDD2, TRAPPC6B, AKAP10, STRIP1, MYG1, EIF3B, RPL35, ERLIN1, ASIC4, NUP42, RPL35A, FAM241B, SSH3, MATCAP2,
DHX57, USP21, ARPC1A, TSSK3, HTR3A, RALA, MYH11, HSD17B13, FANCE, NLE1, TSPAN10, GLE1, NUDC, TARS1, CMTR1, MTERF2, SFXN2, EXTL1, BCL2L2, RAD54L, NVL, CCDC28A, ASCC2, ZFYVE19, TERF1,
PHF12, NTMT1, RPS21, LYRM2, GGA2, METTL8, LMNA, ACP2, COX7A2, GDF5, MTIF2, RALGPS2, RIOK2, VSNL1, COG2, LITAF, DHRS11, DHX30, YIPF4, PRR12, SYN1, CSNK1E, TMEM120B, ECT2, SGSM1,
HACE1, RAB27A, RPS25, YME1L1, DRC3, B3GALNT1, DR1, GRIN2B, NUDT1, OBP2B, TSLIG3C, VPS37C, YIPF5, MRPL12, CACNA1H, DUS1L, CMSS1, SNX11, CDPF1, DACT2, ENAH, RPL13A, MEMO1, NUDT2, LMBRD1,
LMBR1, EVC, GRPR, PHF23, C1orf35, MS4A6A, RNF144B, ERBB3, HBS1L, MACIR, N4BP2L1, VILL, NOL12, SSBP4, NANS, POU2F2, PCDH10, POC1A, SGSM2, PAK3, ADD2, CLTA, RABEPK, TREX1, HOOK2,
BROX, SLC15A2, PPM1A, FABP5, HSD17B4, TOMM70, ADAT1, DISC1, GPS2, RPL11, MC4R, GGT7, CELA1, SAV1, FGF3, CEP170B, PANK1, CSGALNACT1, DUSP26, RCC1, GSTM3, RSPH4A, STMN1, PAPOLG, TIMM17B,
GABRB3, CDHR2, RPL18A, EMC3, NFX1, RPL8, WDR47, N4BP2L2, TOR1B, NOL6, EZH1, DUSP19, LINGO1, REEP6, LZIC, SLC15A4, TWF2, RCHY1, ISCA1, RNF180, DOK3, GAL3ST1, GTF3A, FRAT1, PIP4K2A,
AP2S1, CCDC22, PRPF38A, PTF1A, IGF2BP1, RPL37A, NCSTN, DCXR, SMPD4, PPP1R12A, PDLIM5, FMO1, CD247, SLITRK4, ELP5, LIME1, TUBG2, PEX5, ZNF410, MMADHC, DENND4A, BNIP2, MRPL36, IL18BP, LANCL2,
RIOK3, PTH2R, ANAPC4, TAGAP, KIAA1191, REEP3, DYNC1LI1, RPS3, PLA2G15, SWI5, PPFIA3, RPS8, TIMM17A, FDFT1, ATG13, DCAF12, WNT9A, FNDC7, MAGI3, FAM110A, ANKRD11, RRS1, ZNF366, TCL1A, DNLZ,
ARMCX1, ATG10, MICAL1, ZNF280D, GAST, COX7A2L, REG1A, SPP2, CRK, RABIF, SLC1A1, SFSWAP, CXCL13, CRTAC1, LYPD6B, SPDEF, RNF141, SLC6A7, TMEM161B, GRAMD1A, SLFN5, RPS28, CD86, CNOT10, DNAJC8,
PPIF, SASS6, RPL27A, TBC1D14, CARD11, RAB24, ELOVL3, TASP1, RAB23, NXT1, CES4A, KLK9, CENPM, PLSCR3, VTI1B, LSM14A, PSMD10, HIRIP3, CBLN4, GIT1, SRPX2, TXNDC5, PSMA1, RNF2, TRRAP,
SERPINA1, CEP63, TUBB2A, KRAS, SLC30A5, FHL2, COMT, TMBIM6, HK1, MISP, CDC42EP2, NPAS1, GLP2R, PARP8, RPS23, FKBP3, TRO, CHCHD6, KHK, APPBP2, EFTUD2, THOC3, UNC119, RRP7A, BOP1,
BAZ2A, PTPDC1, RBSN, ROCK2, HABP4, PLK4, MGAT1, ARHGAP24, FASTKD5, CCN4, YPEL3, CEMIP2, CUL5, DYNLL1, HS6ST3, NDUFB9, RPL24, DPF1, HRAS, AK5, SENP3, PTRH2, MOAP1, YBX1, MYNN,
SDHC, ARMCX2, WDR91, GTF2H1, WDR5, HNRNPD, RAB6A, GRHL1, MLLT11, ZFYVE1, COX15, PRPF19, EIF6, PROC, CCNG1, DMTN, ZC3HC1, NCKAP5, TXNRD2, EXOC4, RPL5, SMARCC1, SIRT3, RPL23, WNT11,
CCR6, DAB2IP, TOX3, TBC1D13, FIBP, TP53RK, KCNT2, TWSG1, EPM2AIP1, EIPR1, ANKRD46, KCNMB3, ASXL3, TIPIN, FBP2, NMD3, GABRA3, PUM3, NLRX1, EYA2, NCKAP1, OMA1, DNAJC13, CD2BP2, PTPN6,
XPO1, CARHSP1, TIMM50, CPNE7, HERC2, PRICKLE2, RAB17, LRRC25, ZSWIM1, RAB6B, ARPC1B, EXOSC7, PRKRIP1, MPHOSPH6, SMYD5, PPP1R9A, NDUFC2, CBX7, MYH4, USP37, MPG, BCL11B, SUGP2, S100G, AVPI1,
HABP2, ACSM2A, B4GALT6, HGSNAT, ROBO1, NCK2, GET3, C1orf54, DPCD, SNRNP70, FERD3L, NCALD, CARM1, HACD2, RAB27B, NONO
